# Lisch epithelial corneal dystrophy

Organism: Rattus norvegicus
Source: Alliance of Genome Resources disease annotations
Evidence codes: IEA electronic annotation

An epithelial and subepithelial dystrophy that is characterized by bilateral or unilateral, gray, band-shaped, and feathery opacities that sometimes appeared in whorled patterns and that has material basis in the MCOLN1 gene on Chr. 19.

Associated genes (1):
- Mcoln1 (mucolipin TRP cation channel 1): implicated via orthology, IEA based on MCOLN1 (Hsa)

Identifier: DOID:0060450
Synonyms: band-shaped and whorled microcystic corneal epithelial dystrophy; LECD
Parent terms: is a epithelial and subepithelial dystrophy; is a X-linked dominant disease
